Gene set: Endocytosis
Species: Drosophila melanogaster
Database: FlyEnrichr library KEGG 2019
Set type: genes taking part in a curated pathway

Genes (65):
- Dab (Disabled)
- Hsc70-4 (Heat shock protein 70 cognate 4)
- Smox (Smad on X)
- Rip11 (Rab11 interacting protein)
- Src64B (Src oncogene at 64B)
- Gprk2 (G protein-coupled receptor kinase 2)
- Hsp70Ba (Heat shock protein 70 Ba)
- Eps-15 (Epidermal growth factor receptor pathway substrate clone 15)
- baz (bazooka)
- Asap (ArfGAP with SH3 domain, ankyrin repeat and PH domain)
- wash (washout)
- CG2224 (uncharacterized protein)
- Vps37B (Vacuolar protein sorting 37B)
- Hsp68 (Heat shock protein 68)
- btl (breathless)
- Vps60 (Vacuolar protein sorting 60)
- FAM21 (Family with sequence similarity 21)
- Hsp70Bb (Heat shock protein 70 Bb)
- shrb (shrub)
- EndoA (Endophilin A)
- CHMP2B (Charged multivesicular body protein 2b)
- Rbsn-5 (Rabenosyn-5)
- Hsc70-1 (Heat shock protein 70 cognate 1)
- SWIP (Strumpellin and WASH-interacting protein)
- Arpc2 (Actin-related protein 2/3 complex, subunit 2)
- Hsp70Aa (Heat shock protein 70 Aa)
- CG8243 (uncharacterized protein)
- Rab35 (Rab35)
- Arf6 (ADP ribosylation factor 6)
- Vps24 (Vacuolar protein sorting 24)
- Vps29 (Vacuolar protein sorting 29)
- siz (schizo)
- Arpc4 (Actin-related protein 2/3 complex, subunit 4)
- Hsp70Ab (Heat shock protein 70 Ab)
- PIP5K59B (Phosphatidylinositol 4-phosphate 5-kinase 59B)
- Hsc70-2 (Heat shock protein 70 cognate 2)
- Gprk1 (G protein-coupled receptor kinase 1)
- Sec71 (Secretory 71)
- Egfr (Epidermal growth factor receptor)
- Chmp1 (Charged multivesicular body protein 1)
- Strumpellin
- Smurf (SMAD specific E3 ubiquitin protein ligase)
- Lerp (lysosomal enzyme receptor protein)
- CenG1A (Centaurin gamma 1A)
- Amph (Amphiphysin)
- Vps20 (Vacuolar protein sorting 20)
- Sara (Smad anchor for receptor activation)
- ALiX (ALG-2 interacting protein X)
- Rbpn-5 (Rabaptin-5)
- Ist1 (Ist1)
- Arpc1 (Actin-related protein 2/3 complex, subunit 1)
- TSG101 (Tumor susceptibility gene 101)
- krz (kurtz)
- Usp8 (Ubiquitin specific protease 8)
- Arpc5 (Actin-related protein 2/3 complex, subunit 5)
- Vta1 (Vesicle trafficking 1)
- Hsp70Bc (Heat shock protein 70 Bc)
- par-6 (par-6)
- Vps28 (Vacuolar protein sorting 28)
- Vps25 (Vacuolar protein sorting 25)
- Vsp37A (Vacuolar protein sorting 37A)
- Vps26 (Vacuolar protein sorting 26)
- Arf1 (ADP ribosylation factor 1)
- CenB1A (Centaurin beta 1A)
- EndoB (Endophilin B)
